Disease: Loeys-Dietz syndrome
Species: Drosophila melanogaster
Database: Alliance of Genome Resources disease annotations
Description: A syndrome that is characterized by increased risk of aortic aneurysm and dissection, elongated limbs, hypertelorism, bifid uvula and easy skin bruising due to mutations in TGFB3 that results in connective tissue defects.
Identifier: DOID:0050466
Synonyms: aortic and cerebral aneurysm with arterial tortuosity and skeletal manifestations; Loeys Dietz aortic aneurysm syndrome; Loeys Dietz syndrome, type 1A; Marfanoid disorder with craniosynostosis, type 2
Parent terms: is a autosomal dominant disease; is a Marfan syndrome; is a craniosynostosis; is a aortic aneurysm; is a Dissecting Aneurysm; is a Craniofacial Abnormalities
Child terms with annotated genes: Loeys-Dietz syndrome 6 (1); Loeys-Dietz syndrome 1 (1); Loeys-Dietz syndrome 3 (1)
Evidence codes: IEA electronic annotation

Associated genes (2):
- babo (baboon): implicated via orthology, IEA based on Tgfbr1 (Mmu)
- ORMDL (Orosomucoid 1-like): implicated via orthology, IEA based on ORM2 (Sce)

Further genes annotated to more specific terms (1):
- Smox (Smad on X)
